Organism: Mus musculus
Source: miEAA, GO Annotations indirect mature

microRNAs (31):
mmu-let-7b-5p, mmu-miR-1192, mmu-miR-1298-5p, mmu-miR-142a-3p, mmu-miR-15a-5p, mmu-miR-17-5p, mmu-miR-181a-5p, mmu-miR-181b-5p, mmu-miR-181c-5p, mmu-miR-181d-5p, mmu-miR-182-3p, mmu-miR-1969, mmu-miR-329-3p, mmu-miR-340-5p, mmu-miR-342-3p, mmu-miR-343, mmu-miR-3473c, mmu-miR-362-3p, mmu-miR-362-5p, mmu-miR-377-3p, mmu-miR-425-5p, mmu-miR-466d-5p, mmu-miR-466i-3p, mmu-miR-466i-5p, mmu-miR-466k,
mmu-miR-466l-5p, mmu-miR-495-3p, mmu-miR-541-5p, mmu-miR-664-3p, mmu-miR-758-3p, mmu-miR-7b-5p

microRNA set: endoplasmic reticulum tubular network membrane (GO:0098826)
